# membrane protein proteolysis

Organism: Caenorhabditis elegans
Source: Gene Ontology annotations
Aspect: biological process
Evidence codes: IBA biological aspect of ancestor; ISS sequence or structural similarity

The proteolytic cleavage of a transmembrane protein leading to the release of its intracellular or ecto-domains.

Genes annotated directly (3):
- imp-3 (IntraMembrane Protease (IMPAS) family): involved in, IBA
- imp-2 (Intramembrane protease 2): involved in, IBA
- imp-1 (IntraMembrane Protease (IMPAS) family): involved in, IBA; ISS PMID:15533247

Further genes annotated to more specific terms (11):
adm-2 spe-4 F27D9.7 F27D9.13 adm-4 Y56A3A.2 sel-12 sup-17 unc-71 hop-1 tra-3

Identifier: GO:0033619
Parent terms: is a proteolysis
Child terms with annotated genes: membrane protein ectodomain proteolysis (9); membrane protein intracellular domain proteolysis (2)
